Organism: Homo sapiens
Source: miEAA, miRTarBase mature

microRNAs (10):
hsa-miR-1183, hsa-miR-1277-5p, hsa-miR-142-3p, hsa-miR-19a-3p, hsa-miR-19b-3p, hsa-miR-26b-5p, hsa-miR-324-3p, hsa-miR-324-5p, hsa-miR-4693-5p, hsa-miR-744-5p

microRNA set: TNKS
